microRNA set: NONHSAG011245
Species: Homo sapiens
Database: miEAA, NPInter mature

microRNAs (11):
- hsa-miR-331-3p
- hsa-miR-339-5p
- hsa-miR-378a-5p
- hsa-miR-378b
- hsa-miR-378c
- hsa-miR-378d
- hsa-miR-378e
- hsa-miR-378f
- hsa-miR-378h
- hsa-miR-378i
- hsa-miR-422a
